# Muscle Spasticity

Organism: Homo sapiens
Source: Harmonizome dataset CTD Gene-Disease Associations
Set type: disease
Association: gene-disease associations by manual literature curation
Measurement: association by literature curation

A motor disorder characterized by a velocity-dependent increase in tonic stretch reflexes with increased muscle tone, exaggerated (hyperexcitable) tendon reflexes. (Human Phenotype Ontology, HP_0001257)

Genes (40):
CNR1, FOS, PENK, TNF, MAPK3, MAPK1, OPRM1, PRL, CASP3, TH, IL6, JUN, POMC, PDYN, BCL2, CCL2, CALCA, IL1B, AVP, CAT, GABRA1, DRD2, BDNF, NPY, IFNG,
AKT1, MYC, BCL2L1, GSK3B, NR3C1, PPP1R1B, NFKBIA, EGR1, IL2, SLC6A4, MAPK8, PRKCG, MAOB, CDK5, NFKB1

Link: http://ctdbase.org/detail.go?type=disease&acc=MESH:D009128
